Hyperalgesia, Thermal
Homo sapiens, Enrichr library DisGeNET

Set type: genes associated with a disease
Resource: https://www.disgenet.org

Genes (108):
- IL1B (interleukin 1 beta)
- IL1A (interleukin 1 alpha)
- ITGA2 (integrin subunit alpha 2)
- CCL2 (C-C motif chemokine ligand 2)
- NR1I2 (nuclear receptor subfamily 1 group I member 2)
- IL1RN (interleukin 1 receptor antagonist)
- NTF3 (neurotrophin 3)
- P2RX2 (purinergic receptor P2X 2)
- TNF (tumor necrosis factor)
- MAPK7 (mitogen-activated protein kinase 7)
- VIP (vasoactive intestinal peptide)
- CCR1 (C-C motif chemokine receptor 1)
- BDKRB2 (bradykinin receptor B2)
- MMP3 (matrix metallopeptidase 3)
- MAPK9 (mitogen-activated protein kinase 9)
- F2RL1 (F2R like trypsin receptor 1)
- CSK (C-terminal Src kinase)
- ALOX5 (arachidonate 5-lipoxygenase)
- COMT (catechol-O-methyltransferase)
- GFAP (glial fibrillary acidic protein)
- GRIN2B (glutamate ionotropic receptor NMDA type subunit 2B)
- PROK2 (prokineticin 2)
- CNR2 (cannabinoid receptor 2)
- TRPV1 (transient receptor potential cation channel subfamily V member 1)
- PRKCG (protein kinase C gamma)
- EGR1 (early growth response 1)
- COL9A3 (collagen type IX alpha 3 chain)
- TAC1 (tachykinin precursor 1)
- FOS (Fos proto-oncogene, AP-1 transcription factor subunit)
- SULT4A1 (sulfotransferase family 4A member 1)
- CXCL8 (C-X-C motif chemokine ligand 8)
- PTGS2 (prostaglandin-endoperoxide synthase 2)
- IL4 (interleukin 4)
- EDN1 (endothelin 1)
- MAPK3 (mitogen-activated protein kinase 3)
- PTGS1 (prostaglandin-endoperoxide synthase 1)
- CACNA1H (calcium voltage-gated channel subunit alpha1 H)
- HCN1 (hyperpolarization activated cyclic nucleotide gated potassium channel 1)
- CACNA2D1 (calcium voltage-gated channel auxiliary subunit alpha2delta 1)
- AGER (advanced glycosylation end-product specific receptor)
- TNFRSF11B (TNF receptor superfamily member 11b)
- BDKRB1 (bradykinin receptor B1)
- HTR2A (5-hydroxytryptamine receptor 2A)
- PROKR1 (prokineticin receptor 1)
- CCKBR (cholecystokinin B receptor)
- P2RX3 (purinergic receptor P2X 3)
- PIP (prolactin induced protein)
- TRPV4 (transient receptor potential cation channel subfamily V member 4)
- NOS1 (nitric oxide synthase 1)
- INSR (insulin receptor)
- HMGB1 (high mobility group box 1)
- PTHLH (parathyroid hormone like hormone)
- AKAP5 (A-kinase anchoring protein 5)
- ADM (adrenomedullin)
- AGT (angiotensinogen)
- NOS2 (nitric oxide synthase 2)
- GDNF (glial cell derived neurotrophic factor)
- DRD3 (dopamine receptor D3)
- SCN11A (sodium voltage-gated channel alpha subunit 11)
- IGF1 (insulin like growth factor 1)
- COL9A1 (collagen type IX alpha 1 chain)
- CAMK2A (calcium/calmodulin dependent protein kinase II alpha)
- S100A9 (S100 calcium binding protein A9)
- CDK5 (cyclin dependent kinase 5)
- COMP (cartilage oligomeric matrix protein)
- PRKCE (protein kinase C epsilon)
- SPARC (secreted protein acidic and cysteine rich)
- TAT (tyrosine aminotransferase)
- NGF (nerve growth factor)
- ACP3 (acid phosphatase 3)
- IL6 (interleukin 6)
- ALOX12 (arachidonate 12-lipoxygenase, 12S type)
- KNG1 (kininogen 1)
- CALCA (calcitonin related polypeptide alpha)
- SYN2 (synapsin II)
- RAF1 (Raf-1 proto-oncogene, serine/threonine kinase)
- PRKCZ (protein kinase C zeta)
- EPHA3 (EPH receptor A3)
- GLA (galactosidase alpha)
- TBCA (tubulin folding cofactor A)
- MMP24 (matrix metallopeptidase 24)
- PTGER1 (prostaglandin E receptor 1)
- MPZ (myelin protein zero)
- AIF1 (allograft inflammatory factor 1)
- AVP (arginine vasopressin)
- CARTPT (CART prepropeptide)
- GRIN1 (glutamate ionotropic receptor NMDA type subunit 1)
- PNOC (prepronociceptin)
- CRHR1 (corticotropin releasing hormone receptor 1)
- THBD (thrombomodulin)
- HOXD1 (homeobox D1)
- SLC12A5 (solute carrier family 12 member 5)
- SCN10A (sodium voltage-gated channel alpha subunit 10)
- OPRM1 (opioid receptor mu 1)
- GAL (galanin and GMAP prepropeptide)
- CNR1 (cannabinoid receptor 1)
- SLC52A1 (solute carrier family 52 member 1)
- COL9A2 (collagen type IX alpha 2 chain)
- MIR219A1 (microRNA 219a-1)
- MAPK1 (mitogen-activated protein kinase 1)
- PDYN (prodynorphin)
- MAPK8 (mitogen-activated protein kinase 8)
- TACR1 (tachykinin receptor 1)
- GAD2 (glutamate decarboxylase 2)
- TRPA1 (transient receptor potential cation channel subfamily A member 1)
- IL10 (interleukin 10)
- MC1R (melanocortin 1 receptor)
- SCN8A (sodium voltage-gated channel alpha subunit 8)
